Organism: Mus musculus
Source: Enrichr library CellMarker 2024
Set type: marker genes of a cell type
Resource: http://bio-bigdata.hrbmu.edu.cn/CellMarker/

Genes (9):
Ddr1, Dsp, Epcam, Ifngr1, Il1r1, Itgb4, Lad1, Pdgfrb, Prom1

Gene set: Epithelial Cell Undefined Mouse
